Organism: Danio rerio
Source: singleCellBase
Tissue: Intestine

Markers, PMID 32092251 (1):
- blnk (B cell linker)

Cell type: B cells, Intestine
Papers: Single-cell RNA sequencing reveals size-dependent effects of polystyrene microplastics on immune and secretory cell populations from zebrafish intestines
